Gene set: Schwann cell proliferation (GO:0014010)
Species: Danio rerio
Database: FishEnrichr library GO Biological Process GeneRIF
Set type: genes linked to the term through PubMed papers that mention both

Genes (10):
adgrg1 gna12a nrg1 lama2 erbb3a pes1 dync1h1 gle1 gna13a dcc
